GO term: neuron projection maintenance
Species: Drosophila melanogaster
Database: Gene Ontology annotations
Description: The organization process that preserves a neuron projection in a stable functional or structural state. A neuron projection is a prolongation or process extending from a nerve cell, e.g. an axon or dendrite.
Identifier: GO:1990535
Synonyms: neuron process maintenance; neuron protrusion maintenance; neuronal cell projection maintenance
Parent terms: is a neuron projection organization
Aspect: biological process
Evidence codes: IBA biological aspect of ancestor; IDA direct assay; IMP mutant phenotype

Genes annotated directly (2):
- CG14043 (uncharacterized protein): involved in, IBA
- Nmnat (Nicotinamide mononucleotide adenylyltransferase): involved in, IMP PMID:21596138; IDA PMID:22425156; IMP PMID:22425156
